Gene list: basp1
Species: Homo sapiens
Database: Harmonizome dataset GeneRIF Biological Term Annotations
Description: brain abundant, membrane attached signal protein 1. This gene encodes a membrane bound protein with several transient phosphorylation sites and PEST motifs. Conservation of proteins with PEST sequences among different species supports their functional significance. PEST sequences typically occur in proteins with high turnover rates. Immunological characteristics of this protein are species specific. This protein also undergoes N-terminal myristoylation. Alternative splicing results in multiple transcript variants that encode the same protein. [provided by RefSeq, Oct 2012] (NCBI Entrez Gene Database, 10409)
Set type: biological term
Association: gene-biological term associations from literature-supported statements describing functions of genes
Measurement: association by literature curation

Genes (6):
SRD5A2 BASP1 HDAC1 WT1 STXBP1 LSAMP
